microRNA set: TIPARP
Species: Homo sapiens
Database: miEAA, miRTarBase mature

microRNAs (18):
hsa-miR-203b-5p, hsa-miR-7111-3p, hsa-miR-4799-5p, hsa-miR-4680-5p, hsa-miR-1276, hsa-miR-222-3p, hsa-miR-4311, hsa-miR-5692a, hsa-miR-6881-3p, hsa-miR-6718-5p, hsa-miR-142-3p, hsa-miR-520f-5p, hsa-miR-3121-3p, hsa-miR-221-3p, hsa-miR-26b-5p, hsa-miR-552-5p, hsa-miR-6780a-3p, hsa-miR-583
